decreased physiological sensitivity to xenobiotic
Rattus norvegicus, Rat Genome Database, Mammalian Phenotype annotations

increase in the dose or concentration of a compound foreign to living organisms required to induce a specific level of physiological response or decrease in the severity of physiological response to a given dose or concentration of a compound foreign  to living organisms

Identifier: MP:0008874
Synonyms: decreased physiological sensitivity to xenobiotics; decreased susceptibility to xenobiotics; increased resistance to xenobiotics
Parent terms: is a abnormal physiological response to xenobiotic
Child terms with annotated genes: decreased susceptibility to neuronal excitotoxicity (1)

Genes whose perturbation gives this phenotype (1):
- Ahr (aryl hydrocarbon receptor): PMID:34256052

Further genes annotated to more specific terms (1):
- Snca (synuclein alpha)
